Phenotype: abolished histone H3-K9 dimethylation at centromere outer repeat during vegetative growth
Species: Schizosaccharomyces pombe
Database: PomBase single-locus phenotype annotations
Description: A cellular process phenotype observed in the vegetative growth phase of the life cycle in which dimethylation of lysine at position 9 of histone H3 in centromere outer repeat regions does not occur.
Identifier: FYPO:0004745
Synonyms: abolished histone H3 K9 dimethylation at centromere outer repeat during vegetative growth; abolished histone H3-K9 dimethylation at centromere otr during vegetative growth; abolished histone H3-K9 dimethylation at centromere outer repeat region during vegetative growth; abolished histone H3K9me2 at centromere outer repeat during vegetative growth; abolished histone lysine H3 K9 dimethylation at centromere outer repeat during vegetative growth; histone H3-K9 dimethylation abolished at centromere outer repeat during vegetative growth
Parent terms: is a abolished histone H3-K9 dimethylation at centromere during vegetative growth

Genes whose perturbation gives this phenotype (2):
- ago1 (argonaute): ago1delta (deletion, Chromatin immunoprecipitation experiment) PMID:30652128
- clr4 (histone lysine H3-K9 methyltransferase (Suv39) Clr4): clr4-set (amino_acid_mutation, Not assayed or wild type, Chromatin immunoprecipitation experiment) PMID:30652128; clr4delta (deletion, Chromatin immunoprecipitation experiment) PMID:27334362; clr4delta (deletion, Chromatin immunoprecipitation experiment) PMID:30652128; 2 more
